LAPACHOL
Homo sapiens, DGIdb

Targets (5):
- SMN2 (survival of motor neuron 2, centromeric): DTC
- SMN1 (survival of motor neuron 1, telomeric): DTC
- VDR (vitamin D receptor): DTC
- USP1 (ubiquitin specific peptidase 1): DTC
- MAPT (microtubule associated protein tau): DTC
